cell wall biogenesis
Candida parapsilosis CDC317, Gene Ontology annotations

A cellular process that results in the biosynthesis of constituent macromolecules, assembly, and arrangement of constituent parts of a cell wall. Includes biosynthesis of constituent macromolecules, such as proteins and polysaccharides, and those macromolecular modifications that are involved in synthesis or assembly of the cellular component. A cell wall is the rigid or semi-rigid envelope lying outside the cell membrane of plant, fungal and most prokaryotic cells, maintaining their shape and protecting them from osmotic lysis.

Identifier: GO:0042546
Parent terms: is a cellular component biogenesis; is a cell wall organization or biogenesis
Child terms with annotated genes: fungal-type cell wall biogenesis (8); cell wall macromolecule biosynthetic process (6); spore wall biogenesis (1)
Aspect: biological process
Evidence codes: IEA electronic annotation

Genes annotated directly: acts upstream of or within, IEA (4):
SMI1 CPAR2_404060 SMI1B CPAR2_404070

Further genes annotated to more specific terms (10):
CPAR2_700340 FKS1 OCH1 PGA4 PHR2 PKC1 PMT1 PMT4 ROM2 XOG1
